LINC02696
Homo sapiens, Enrichr library lncHUB lncRNA Co-Expression

Set type: genes whose expression correlates most with the named gene across public RNA-seq samples
Resource: https://amp.pharm.mssm.edu/lnchub/

Genes (100):
ACYP2, APBB1, APC2, ARL3, ATAT1, ATP6V0E2, B3GAT1, BAALC, BEX3, BEX4, BRD3OS, CASTOR3P, CDKL3, CERS1, COA5, CRMP1, CSTPP1, DCAKD, DCLK2, DDX25, DNAJC18, EID2B, FAM181B, FAM229B, FBXO44,
FEZ1, FXYD6, FYN, GABARAPL2, GDF1, GFAP, GNL1, GPM6A, GPR173, GPRC5B, GRIK4, HEPACAM, HEPN1, HSD11B1L, ID4, IL17D, IQCK, KAT5, KHDC1, MAPK8IP1, METRN, MIR9-1HG, MORN4, NIM1K, NKAIN4,
PCDHGA1, PCDHGA10, PCDHGA11, PCDHGA12, PCDHGA2, PCDHGA3, PCDHGA4, PCDHGA5, PCDHGA6, PCDHGA7, PCDHGA8, PCDHGA9, PCDHGB1, PCDHGB2, PCDHGB3, PCDHGB4, PCDHGB5, PCDHGB6, PCDHGB7, PCDHGC4, PCDHGC5, PEA15, PLEKHB1, POU6F1, PPP2R2B,
PURG, RAB41, RFTN2, RIC3, RNASEH2C, RND2, SALL2, SCD5, SCHIP1, SERP2, SHISA4, SMARCD3, SMIM45, SNN, TCEA2, TCEAL2, THRA, TSC22D4, TTYH1, USP11, ZNF821, ZNF843, ZNF853, ZSCAN1, ZSCAN18
